# regulation of protein ubiquitination

Organism: Rattus norvegicus
Source: Gene Ontology annotations
Aspect: biological process
Evidence codes: IDA direct assay; IEA electronic annotation; IMP mutant phenotype; ISO sequence orthology; ISS sequence or structural similarity

Any process that modulates the frequency, rate or extent of the addition of ubiquitin groups to a protein.

Genes annotated directly (7):
- Ubqln1 (ubiquilin 1): involved in, ISS; ISO
- Mapk9 (mitogen-activated protein kinase 9): involved in, IMP PMID:8875991
- Mtbp (MDM2 binding protein): involved in, IEA
- Siah2 (siah E3 ubiquitin protein ligase 2): involved in, IDA PMID:11786535
- Daxx (death-domain associated protein): involved in, ISS; ISO
- Arrb1 (arrestin, beta 1): involved in, IEA
- Arrb2 (arrestin, beta 2): involved in, IEA

Genes annotated directly: involved in, ISO (7):
- Washc1 (WASH complex subunit 1)
- Hspa1a (heat shock protein family A (Hsp70) member 1A)
- Hspa1b (heat shock protein family A (Hsp70) member 1B)
- Hsp90ab1 (heat shock protein 90 alpha family class B member 1)
- Dcun1d1 (defective in cullin neddylation 1 domain containing 1)
- Ctnnb1 (catenin beta 1)
- Tgfbr1 (transforming growth factor, beta receptor 1)

Genes annotated directly: acts upstream of or within, ISO (7):
Fbxo2 Nhlrc1 Ubxn2a Nlrc3 Herpud1 Epm2a Atg7

Genes annotated directly: involved in, IEA; ISO (4):
- Dnajb2 (DnaJ heat shock protein family (Hsp40) member B2)
- Hsp90aa1 (heat shock protein 90 alpha family class A member 1)
- Pink1 (PTEN induced kinase 1)
- Prkn (parkin RBR E3 ubiquitin protein ligase)

Further genes annotated to more specific terms (164):
Prkce, Gnl3l, Svbp, Nmi, Peli1, Lrrk2, Fgfr3, Isg15, Pdcd6, Fbxo33, Rassf1, Tcf25, Ube2v1l1, Npm1, Klhl40, Hdac8, Ogt, Cdk5rap3, Vps28, Sash1, Rassf5, Skp2, Taf1, Sqstm1, Hamp,
Cdk1, Fbxw7, Bcl10, Axin1, Huwe1, Gtpbp4, Wbp1l, Mir138-1, Ptpn22, Ube2n, Cblb, Ube2l3, Cry1, Minar1, Fancm, Gsk3b, Ticam1, Bag2, Bex1, Gabarap, Ppia, Bex3, Ttc36, Ube2v1, Prkcg,
Stub1, Senp2, Angpt1, Ip6k2, Birc7, Hspbp1, Septin4, Xiap, Per2, Fam107a, Sphk1, Commd1, Rnf40, Pabpn1l, Ripk2, Spsb4, Rnf180, Cav1, Ube2v2, Plaa, Fbxo4, U2af2, Rasd2, Bex2, Cep63,
Ube3a, Tspo, Wdr48, Mir138-2, Dysf, Kdm1a, Paxip1, N4bp1, Mapk8, Gps2, Stk33, Ube2d1, Mycbp2, Derl1, Tbc1d7, Cdk5, Tsg101, Spopl, Wfs1, Ngf, Nxn, Ubxn1, Wnk1, Mir101a, Prickle1,
Psmd10, Sh3rf2, Fyn, Adgrb1, Chfr, Tnfaip3, Ufl1, Gclc, Amer1, Atg5, Cdc20, Bex4, Spry2, Cep78, Marchf7, Usp4, Inava, Parp10, Trim44, Tspyl5, Ivns1abp, Rps3, Bag5, Fanci, Rnf111,
Foxf2, Birc3, Mtor, Rps3l1, Rbx1, Ppial4d, Hdac3, Hspa5, Cul3, Aimp2, Ubb, Pttg1ip, Mta1, Dnaja1, Nsmce3, Camlg, Ube2s, Birc2, Chp1, Mir101-2, Nod2, Mad2l2, Dnaja3, Ddx3x, Trib3,
Pinx1, Laptm5, Phf23, Park7, Sprtn, Akt1, Mapk15, Prmt3, Ndfip1, Sirt7, Pef1, Gsk3a, Kctd10, Peli3

Identifier: GO:0031396
Parent terms: is a regulation of protein modification by small protein conjugation or removal
Regulates: regulates protein ubiquitination
Child terms with annotated genes: negative regulation of protein ubiquitination (76); positive regulation of protein ubiquitination (98); regulation of protein autoubiquitination (6); regulation of protein monoubiquitination (7); regulation of protein polyubiquitination (39)
